# Middle Ear Cholesteatoma

Organism: Homo sapiens
Source: DisGeNET, all sources
Class: Disease or Syndrome

Score below 0.1, mostly text-mined (29):
EGF, FGF7, DEFB4A, EGFR, IL1A, IL1B, RPE65, UVRAG, TP63, CKAP4, DEFB4B, BMP2, CDSN, ERBB2, EREG, CXCL8, ITK, KRT13, KRT16, PGF, PSMD10, PTGS2, S100A7, S100B, SLC22A3,
SLPI, NES, DEFB103B, DEFB103A

UMLS: C0155490
